Organism: Homo sapiens
Source: Human Phenotype Ontology gene annotations

Genes with this phenotype in their diseases (10):
- ALOX12B (arachidonate 12-lipoxygenase, 12R type): Lamellar ichthyosis (ORPHA:313, very frequent)
- TGM1 (transglutaminase 1): Lamellar ichthyosis (ORPHA:313, very frequent)
- ALOXE3 (arachidonate epidermal lipoxygenase 3): Lamellar ichthyosis (ORPHA:313, very frequent)
- LIPN (lipase family member N): Lamellar ichthyosis (ORPHA:313, very frequent)
- SULT2B1 (sulfotransferase family 2B member 1): Lamellar ichthyosis (ORPHA:313, very frequent)
- ABCA12 (ATP binding cassette subfamily A member 12): Lamellar ichthyosis (ORPHA:313, very frequent)
- ASPRV1 (aspartic peptidase retroviral like 1): Lamellar ichthyosis (ORPHA:313, very frequent)
- CYP4F22 (cytochrome P450 family 4 subfamily F member 22): Lamellar ichthyosis (ORPHA:313, very frequent)
- NIPAL4 (NIPA like domain containing 4): Lamellar ichthyosis (ORPHA:313, very frequent)
- SDR9C7 (short chain dehydrogenase/reductase family 9C member 7): Lamellar ichthyosis (ORPHA:313, very frequent)

Further genes annotated to more specific terms (1):
- HGD (homogentisate 1,2-dioxygenase)

Phenotype: Diminished health-related quality of life
A reduction in an individual's subjective assessment of his or her sense of well-being and ability to perform social roles.
Identifier: HP:0033665
Parent terms: is a Constitutional symptom
Child terms with annotated genes: Diminished physical functioning (1)
